microRNA set: HES1
Species: Homo sapiens
Database: miEAA, NPInter mature

microRNAs (37):
hsa-miR-1178-3p hsa-miR-1205 hsa-miR-1283 hsa-miR-148b-3p hsa-miR-153-3p hsa-miR-16-1-3p hsa-miR-1914-3p hsa-miR-2114-3p hsa-miR-2276-3p hsa-miR-23a-3p hsa-miR-3133 hsa-miR-3150a-3p hsa-miR-3180-3p hsa-miR-4266 hsa-miR-4327 hsa-miR-497-3p hsa-miR-520d-3p hsa-miR-524-3p hsa-miR-539-5p hsa-miR-548a-5p hsa-miR-548b-3p hsa-miR-548c-3p hsa-miR-548d-3p hsa-miR-548h-5p hsa-miR-548i
hsa-miR-548j-5p hsa-miR-548n hsa-miR-548w hsa-miR-548x-3p hsa-miR-559 hsa-miR-608 hsa-miR-657 hsa-miR-765 hsa-miR-766-3p hsa-miR-877-3p hsa-miR-92a-1-5p hsa-miR-942-5p
